Disease: KINSSHIP syndrome
Species: Xenopus laevis
Database: Alliance of Genome Resources disease annotations
Description: A syndrome characterized by developmental delay, impaired intellectual development, seizures, mesomelic dysplasia, dysmorphic facial features, horseshoe or hypoplastic kidney, and failure to thrive that has material basis in heterozygous mutation in the AFF3 gene on chromosome 2q11.2.
Identifier: DOID:0112383
Synonyms: AFF3-RELATED CONDITION; horseshoe KIdney, Nievergelt/Savarirayan mesomelic dysplasia, Seizures, Hypertrichosis, impaired Intellectual development, Pulmonary involvement; KINS; MESOMELIC DYSPLASIA, AFF3-RELATED; MESOMELIC DYSPLASIA, STEICHEN-GERSDORF TYPE
Parent terms: is a autosomal dominant disease; is a intellectual disability; is a epilepsy; is a syndrome; is a Developmental Disabilities; is a Mesomelic Dysplasia
Evidence codes: IEA electronic annotation

Associated genes (2):
- aff3.S (AF4/FMR2 family member 3 S homeolog): implicated via orthology, IEA based on AFF3 (Hsa)
- aff3.L (AF4/FMR2 family member 3 L homeolog): implicated via orthology, IEA based on AFF3 (Hsa)
